purine nucleobase transmembrane transport
Pseudomonas aeruginosa PAO1, Gene Ontology annotations

The process in which a purine nucleobase is transported across a membrane.

Identifier: GO:1904823
Parent terms: is a purine nucleobase transport; is a purine-containing compound transmembrane transport
Aspect: biological process
Evidence codes: IEA electronic annotation

Genes annotated directly (2):
- PA1519 (transporter): involved in, IEA
- PA4719 (transporter): involved in, IEA
